Organism: Danio rerio
Source: ZFIN single-gene phenotypes, by affected structure or process
Aspect: biological process

Genes whose perturbation gives this phenotype (1):
- smyd1b (SET and MYND domain containing 1b): (disrupted) WT + MO1-smyd1b ZDB-PUB-131024-20

Phenotype: cardiac muscle myosin thick filament assembly
The aggregation, arrangement and bonding together of proteins to form the myosin-based thick filaments of myofibrils in cardiac muscle.
Identifier: GO:0071690
Parent terms: is a striated muscle myosin thick filament assembly; part of cardiac myofibril assembly
